Organism: Rattus norvegicus
Source: Gene Ontology annotations
Aspect: biological process
Evidence codes: IEA electronic annotation; ISO sequence orthology

Genes annotated directly (3):
- Fgf16 (fibroblast growth factor 16): involved in, ISO
- Fgf18 (fibroblast growth factor 18): involved in, ISO
- Fgf2 (fibroblast growth factor 2): involved in, IEA; ISO

GO term: positive regulation of endothelial cell chemotaxis to fibroblast growth factor
Any process that activates or increases the frequency, rate or extent of endothelial cell chemotaxis to fibroblast growth factor.
Identifier: GO:2000546
Parent terms: is a positive regulation of cell chemotaxis to fibroblast growth factor; is a regulation of endothelial cell chemotaxis to fibroblast growth factor; is a positive regulation of endothelial cell chemotaxis
Regulates: positively regulates endothelial cell chemotaxis to fibroblast growth factor
